Disease: Functional intestinal obstruction
Species: Homo sapiens
Database: DisGeNET, all sources
UMLS: C3639956
Class: Finding

Score 0.1 to 0.3 (8):
BRCA1, BRCA2, CDKN2A, KRAS, SMAD4, TP53, PALLD, PALB2
